Organism: Homo sapiens
Source: Probes & Drugs

Targets (5):
- HDAC3 (histone deacetylase 3): biochemical pActivity 7.85
- HDAC6 (histone deacetylase 6): biochemical pActivity 4.59
- HDAC1 (histone deacetylase 1): biochemical pActivity 5.7
- HDAC8 (histone deacetylase 8): biochemical pActivity 4.97
- HDAC2 (histone deacetylase 2): biochemical pActivity 5.77

Compound: HDAC3-IN-2
